Transcription factor: Rad21 (RAD21 cohesin complex component) (part 2 of 5)
Species: Mus musculus
Database: TFLink, small- and large-scale evidence

Targets, continued:
Cstf2t, Cstf3, Ct47, Ctbp1, Ctbp2, Ctbs, Ctc1, Ctcf, Ctcfl, Ctdnep1, Ctdp1, Ctdsp1, Ctdsp2, Ctdspl, Ctdspl2, Ctf1, Ctf2, Cth, Cthrc1, Ctif, Ctla2a, Ctla2b, Ctla4, Ctnna1, Ctnna2,
Ctnna3, Ctnnal1, Ctnnb1, Ctnnbip1, Ctnnbl1, Ctnnd1, Ctnnd2, Ctns, Ctps1, Ctps2, Ctr9, Ctrb1, Ctrc, Ctrl, Ctsa, Ctsb, Ctsc, Ctsd, Ctse, Ctsf, Ctsh, Ctsk, Ctsl, Ctsm, Ctso,
Ctsr, Ctss, Ctsw, Ctsz, Cttn, Cttnbp2, Cttnbp2nl, Ctu1, Ctu2, Ctxn1, Ctxn2, Ctxn3, Ctxnd1, Ctxnd2, Cuedc1, Cuedc2, Cul1, Cul2, Cul3, Cul4a, Cul4b, Cul5, Cul7, Cul9, Cuta,
Cutal, Cutc, Cux1, Cux2, Cwc15, Cwc22, Cwc25, Cwc27, Cwf19l1, Cwf19l2, Cwh43, Cx3cl1, Cx3cr1, Cxadr, Cxcl1, Cxcl10, Cxcl11, Cxcl12, Cxcl14, Cxcl16, Cxcl2, Cxcl3, Cxcl5, Cxcl9, Cxcr2,
Cxcr3, Cxcr4, Cxcr5, Cxxc1, Cxxc4, Cxxc5, Cyb561, Cyb561a3, Cyb561d1, Cyb561d2, Cyb5a, Cyb5b, Cyb5d1, Cyb5d2, Cyb5r1, Cyb5r2, Cyb5r3, Cyb5r4, Cyb5rl, Cyba, Cybb, Cybc1, Cybrd1, Cyc1, Cycs,
Cyct, Cyfip1, Cyfip2, Cygb, Cyhr1, Cyld, Cyp11a1, Cyp11b2, Cyp17a1, Cyp1a1, Cyp1a2, Cyp1b1, Cyp20a1, Cyp21a1, Cyp24a1, Cyp26a1, Cyp26c1, Cyp27a1, Cyp27b1, Cyp2a12, Cyp2a22, Cyp2a5, Cyp2ab1, Cyp2b10, Cyp2c23,
Cyp2c29, Cyp2c37, Cyp2c38, Cyp2c39, Cyp2c50, Cyp2c54, Cyp2c55, Cyp2c67, Cyp2c68, Cyp2c70, Cyp2d10, Cyp2d22, Cyp2d26, Cyp2d40, Cyp2d9, Cyp2e1, Cyp2f2, Cyp2j13, Cyp2j5, Cyp2j6, Cyp2j9, Cyp2r1, Cyp2s1, Cyp2t4, Cyp2u1,
Cyp2w1, Cyp39a1, Cyp3a11, Cyp3a13, Cyp3a25, Cyp3a57, Cyp3a59, Cyp46a1, Cyp4a10, Cyp4a31, Cyp4a32, Cyp4b1, Cyp4f13, Cyp4f14, Cyp4f15, Cyp4f16, Cyp4f17, Cyp4f18, Cyp4v3, Cyp4x1, Cyp51, Cyp7a1, Cyp7b1, Cyp8b1, Cypt2,
Cyren, Cyria, Cyrib, Cys1, Cysltr1, Cysltr2, Cysrt1, Cystm1, Cyth1, Cyth2, Cyth3, Cyth4, Cytip, Cytl1, Cyyr1, Czib, D030025P21Rik, D130043K22Rik, D16Ertd472e, D17H6S53E, D1Pas1, D2hgdh, D330020A13Rik, D3Ertd751e, D430019H16Rik,
D430041D05Rik, D5Ertd579e, D630036H23Rik, D630039A03Rik, D630044L22Rik, D630045J12Rik, D6Ertd527e, D7Ertd443e, D8Ertd738e, D930020B18Rik, D930048N14Rik, Daam1, Daam2, Dab1, Dab2, Dab2ip, Dach1, Dach2, Dact1, Dact2, Dact3, Dad1, Dag1, Dagla, Daglb,
Dalrd3, Dand5, Dao, Dap, Dap3, Dapk1, Dapk2, Dapk3, Dapp1, Dars1, Dars2, Daw1, Daxx, Dazap1, Dazap2, Dazl, Dbf4, Dbh, Dbi, Dbil5, Dbn1, Dbndd1, Dbndd2, Dbnl, Dbp,
Dbpht2, Dbr1, Dbt, Dcaf1, Dcaf10, Dcaf11, Dcaf12, Dcaf12l1, Dcaf12l2, Dcaf13, Dcaf15, Dcaf17, Dcaf5, Dcaf6, Dcaf7, Dcaf8, Dcakd, Dcbld1, Dcbld2, Dcc, Dcdc2a, Dcdc2b, Dcdc2c, Dchs1, Dchs2,
Dck, Dclk1, Dclk2, Dclk3, Dclre1a, Dclre1b, Dclre1c, Dcn, Dcp1a, Dcp1b, Dcp2, Dcph1, Dcps, Dcst1, Dcstamp, Dctd, Dctn1, Dctn2, Dctn3, Dctn4, Dctn5, Dctn6, Dctpp1, Dcun1d1, Dcun1d2,
Dcun1d3, Dcun1d4, Dcun1d5, Dcxr, Dda1, Ddah1, Ddah2, Ddb1, Ddb2, Ddc, Ddhd1, Ddhd2, Ddi2, Ddias, Ddit3, Ddit4, Ddit4l, Ddn, Ddo, Ddost, Ddr1, Ddr2, Ddrgk1, Ddt, Ddx1,
Ddx10, Ddx11, Ddx17, Ddx18, Ddx19a, Ddx19b, Ddx20, Ddx21, Ddx23, Ddx24, Ddx25, Ddx27, Ddx28, Ddx31, Ddx39a, Ddx39b, Ddx3x, Ddx3y, Ddx4, Ddx41, Ddx42, Ddx43, Ddx46, Ddx47, Ddx49,
Ddx50, Ddx51, Ddx52, Ddx54, Ddx55, Ddx56, Ddx59, Ddx6, Ddx60, Deaf1, Decr1, Decr2, Dedd, Dedd2, Def6, Def8, Defb1, Defb14, Defb21, Defb23, Defb26, Defb28, Defb29, Defb3, Defb30,
Defb36, Defb42, Defb43, Defb45, Degs1, Degs2, Dek, Dele1, Dennd10, Dennd11, Dennd1a, Dennd1b, Dennd1c, Dennd2a, Dennd2b, Dennd2c, Dennd2d, Dennd3, Dennd4a, Dennd4b, Dennd4c, Dennd5a, Dennd5b, Dennd6a, Dennd6b,
Denr, Depdc1a, Depdc1b, Depdc5, Depdc7, Depp1, Deptor, Dera, Derl1, Derl2, Derl3, Derpc, Des, Desi1, Desi2, Det1, Deup1, Dexi, Dffa, Dffb, Dgat1, Dgat2, Dgcr2, Dgcr6, Dgcr8,
Dgka, Dgkb, Dgkd, Dgke, Dgkg, Dgkh, Dgki, Dgkk, Dgkq, Dgkz, Dglucy, Dguok, Dhcr24, Dhcr7, Dhdds, Dhdh, Dhfr, Dhodh, Dhps, Dhrs1, Dhrs11, Dhrs13, Dhrs2, Dhrs3, Dhrs4,
Dhrs7, Dhrs7b, Dhrs9, Dhtkd1, Dhx15, Dhx16, Dhx29, Dhx30, Dhx32, Dhx33, Dhx34, Dhx35, Dhx36, Dhx37, Dhx38, Dhx40, Dhx57, Dhx58, Dhx8, Dhx9, Diablo, Diaph1, Diaph2, Diaph3, Dicer1,
Dido1, Dimt1, Dio1, Dio2, Dio3, Dip2a, Dip2b, Dip2c, Dipk1a, Dipk1b, Dipk1c, Dipk2a, Diras2, Dis3, Dis3l, Dis3l2, Disc1, Disp1, Disp2, Disp3, Dixdc1, Dkc1, Dkk2, Dkk3, Dkkl1,
Dlat, Dlc1, Dld, Dlec1, Dleu7, Dlg1, Dlg2, Dlg3, Dlg4, Dlg5, Dlgap1, Dlgap2, Dlgap3, Dlgap4, Dlgap5, Dlk1, Dlk2, Dll1, Dll3, Dll4, Dlst, Dlx1, Dlx2, Dlx3, Dlx4,
Dlx5, Dlx6, Dmac1, Dmac2, Dmac2l, Dmap1, Dmbx1, Dmc1, Dmd, Dmgdh, Dmkn, Dmpk, Dmrt1, Dmrt2, Dmrt3, Dmrta1, Dmrta2, Dmrtb1, Dmrtc2, Dmtf1, Dmtn, Dmwd, Dmxl1, Dmxl2, Dna2,
Dnaaf1, Dnaaf10, Dnaaf11, Dnaaf19, Dnaaf2, Dnaaf3, Dnaaf4, Dnaaf5, Dnaaf6, Dnah1, Dnah10, Dnah11, Dnah14, Dnah17, Dnah2, Dnah6, Dnah7a, Dnah7b, Dnah7c, Dnah8, Dnah9, Dnai1, Dnai2, Dnai3, Dnai4,
Dnai7, Dnaja1, Dnaja2, Dnaja3, Dnaja4, Dnajb1, Dnajb11, Dnajb12, Dnajb13, Dnajb14, Dnajb2, Dnajb4, Dnajb5, Dnajb6, Dnajb9, Dnajc1, Dnajc10, Dnajc11, Dnajc12, Dnajc13, Dnajc14, Dnajc15, Dnajc16, Dnajc17, Dnajc18,
Dnajc19, Dnajc2, Dnajc21, Dnajc22, Dnajc24, Dnajc25, Dnajc27, Dnajc28, Dnajc3, Dnajc30, Dnajc4, Dnajc5, Dnajc5b, Dnajc5g, Dnajc6, Dnajc7, Dnajc8, Dnajc9, Dnal1, Dnal4, Dnali1, Dnase1l1, Dnase1l2, Dnase1l3, Dnase2a,
Dnase2b, Dnd1, Dner, Dnhd1, Dnlz, Dnm1, Dnm1l, Dnm2, Dnm3, Dnmbp, Dnmt1, Dnmt3a, Dnmt3b, Dnmt3l, Dnpep, Dnph1, Dntt, Dnttip1, Dnttip2, Doc2a, Doc2b, Dock1, Dock10, Dock11, Dock2,
Dock3, Dock4, Dock5, Dock6, Dock7, Dock8, Dock9, Dohh, Dok1, Dok2, Dok3, Dok4, Dok5, Dok6, Dok7, Dolk, Dolpp1, Donson, Dop1a, Dop1b, Dot1l, Dpagt1, Dpcd, Dpep2, Dpep3,
Dpf1, Dpf2, Dpf3, Dph1, Dph2, Dph3, Dph5, Dph6, Dph7, Dpm1, Dpm2, Dpm3, Dpp10, Dpp3, Dpp4, Dpp6, Dpp7, Dpp8, Dpp9, Dppa1, Dppa2, Dppa3, Dppa4, Dppa5a, Dpt,
Dpy19l1, Dpy19l2, Dpy19l3, Dpy19l4, Dpy30, Dpyd, Dpys, Dpysl2, Dpysl3, Dpysl4, Dpysl5, Dr1, Dram1, Dram2, Drap1, Draxin, Drc1, Drc10, Drc11, Drc12, Drc2, Drc3, Drc4, Drc5, Drc7,
Drc8, Drd1, Drd2, Drd4, Drd5, Drg1, Drg2, Drgx, Drosha, Drp2, Dsc2, Dsc3, Dscam, Dscaml1, Dscc1, Dse, Dsel, Dsg2, Dsn1, Dsp, Dst, Dstn, Dstyk, Dtd1, Dtd2,
Dthd1, Dtl, Dtna, Dtnb, Dtnbp1, Dtwd1, Dtwd2, Dtx1, Dtx2, Dtx3, Dtx3l, Dtx4, Dtymk, Duox2, Duoxa1, Duoxa2, Dus1l, Dus2, Dus3l, Dus4l, Dusp1, Dusp10, Dusp11, Dusp12, Dusp13,
Dusp14, Dusp15, Dusp16, Dusp18, Dusp19, Dusp2, Dusp22, Dusp23, Dusp26, Dusp28, Dusp3, Dusp4, Dusp5, Dusp6, Dusp7, Dusp8, Dusp9, Dut, Dux, Duxf3, Duxf4, Dvl1, Dvl2, Dvl3, Dxo,
Dydc1, Dym, Dync1h1, Dync1i1, Dync1i2, Dync1li1, Dync1li2, Dync2h1, Dync2i1, Dync2li1, Dynll1, Dynll2, Dynlrb1, Dynlrb2, Dynlt1, Dynlt2b, Dynlt3, Dynlt4, Dynlt5, Dyrk1a, Dyrk1b, Dyrk2, Dyrk3, Dyrk4, Dysf,
Dzank1, Dzip1, Dzip1l, Dzip3, E030018B13Rik, E030030I06Rik, E130114P18Rik, E130116L18Rik, E130208F15Rik, E230025N22Rik, E2f1, E2f2, E2f3, E2f4, E2f5, E2f6, E2f7, E2f8, E330034G19Rik, E4f1, Eaf1, Eaf2, Eapp, Ear6, Ears2,
Ebag9, Ebf1, Ebf2, Ebf3, Ebf4, Ebi3, Ebna1bp2, Ebp, Ebpl, Ecd, Ece1, Ece2, Ecel1, Ech1, Echdc1, Echdc2, Echdc3, Echs1, Eci1, Eci2, Eci3, Ecm1, Ecpas, Ecrg4, Ecscr,
Ecsit, Ect2, Ect2l, Eda, Edar, Edaradd, Edc3, Edc4, Eddm13, Edem1, Edem2, Edem3, Edf1, Edil3, Edn1, Edn2, Edn3, Ednra, Ednrb, Edrf1, Eea1, Eed, Eef1a1, Eef1a2, Eef1akmt1,
Eef1akmt2, Eef1akmt3, Eef1akmt4, Eef1b2, Eef1d, Eef1e1, Eef1g, Eef2, Eef2k, Eef2kmt, Eefsec, Eeig1, Eeig2, Eepd1, Efcab11, Efcab12, Efcab14, Efcab3, Efcab5, Efcab6, Efcab7, Efcab8, Efcab9, Efcc1, Efemp1,
Efemp2, Efhb, Efhc1, Efhc2, Efhd1, Efhd2, Efl1, Efna1, Efna2, Efna3, Efna4, Efna5, Efnb1, Efnb2, Efnb3, Efr3a, Efr3b, Efs, Eftud2, Egf, Egfem1, Egfl6, Egfl7, Egfl8, Egflam,
Egfr, Egln1, Egln2, Egln3, Egr1, Egr2, Egr3, Egr4, Ehbp1, Ehbp1l1, Ehd1, Ehd2, Ehd3, Ehd4, Ehf, Ehhadh, Ehmt1, Ehmt2, Ei24, Eid1, Eid2, Eid2b, Eif1, Eif1a, Eif1ad,
Eif1ax, Eif1b, Eif2a, Eif2ak1, Eif2ak2, Eif2ak3, Eif2ak4, Eif2b1, Eif2b2, Eif2b3, Eif2b4, Eif2b5, Eif2d, Eif2s1, Eif2s2, Eif2s3x, Eif2s3y, Eif3a, Eif3b, Eif3c, Eif3d, Eif3e, Eif3f, Eif3g, Eif3h,
Eif3i, Eif3j1, Eif3j2, Eif3k, Eif3l, Eif3m, Eif4a1, Eif4a2, Eif4a3, Eif4b, Eif4e, Eif4e2, Eif4e3, Eif4ebp1, Eif4ebp2, Eif4ebp3, Eif4enif1, Eif4g1, Eif4g2, Eif4g3, Eif4h, Eif5, Eif5a, Eif5a2, Eif5b,
Eif6, Eipr1, Elac1, Elac2, Elane, Elapor1, Elapor2, Elavl1, Elavl2, Elavl3, Elavl4, Elf1, Elf2, Elf3, Elf4, Elf5, Elfn1, Elfn2, Elk1, Elk3, Elk4, Ell, Ell2, Ell3, Elmo1,
Elmo2, Elmo3, Elmod1, Elmod2, Elmod3, Eln, Eloa, Elob, Elobl, Eloc, Elof1, Elovl1, Elovl2, Elovl3, Elovl4, Elovl5, Elovl6, Elovl7, Elp1, Elp2, Elp3, Elp4, Elp5, Elp6, Emb,
Emc1, Emc10, Emc2, Emc3, Emc4, Emc6, Emc7, Emc8, Emc9, Emd, Eme1, Eme2, Emg1, Emid1, Emilin1, Emilin2, Emilin3, Eml1, Eml2, Eml3, Eml4, Eml5, Eml6, Emp1, Emp2,
Emp3, Emsy, Emx1, Emx2, En1, En2, Enah, Enc1, Endod1, Endog, Endou, Endov, Eng, Engase, Enho, Enkd1, Enkur, Eno1, Eno2, Eno3, Eno4, Enoph1, Enox1, Enox2, Enpep,
Enpp1, Enpp2, Enpp3, Enpp4, Enpp5, Enpp6, Ensa, Enthd1, Entpd1, Entpd2, Entpd3, Entpd5, Entpd6, Entpd7, Entpd8, Entr1, Entrep1, Entrep2, Entrep3, Eny2, Eogt, Eomes, Ep300, Ep400, Epas1,
Epb41, Epb41l1, Epb41l2, Epb41l3, Epb41l4a, Epb41l4b, Epb41l5, Epc1, Epc2, Epcam, Epdr1, Epg5, Epgn, Epha1, Epha10, Epha2, Epha3, Epha4, Epha5, Epha6, Epha7, Epha8, Ephb1, Ephb2, Ephb3,
Ephb4, Ephb6, Ephx1, Ephx2, Ephx3, Ephx4, Epm2a, Epm2aip1, Epn1, Epn2, Epn3, Epo, Epop, Epor, Eprs1, Eps15, Eps15l1, Eps8, Eps8l1, Eps8l2, Eps8l3, Epsti1, Epyc, Eral1, Erap1,
Eras, Erbb2, Erbb3, Erbb4, Erbin, Erc1, Erc2, Ercc1, Ercc2, Ercc3, Ercc4, Ercc5, Ercc6, Ercc6l, Ercc6l2, Ercc8, Ereg, Erfe, Erg, Erg28, Ergic1, Ergic2, Ergic3, Erh, Eri1,
Eri2, Eri3, Erich1, Erich2, Erich4, Erich5, Erich6, Erich6b, Erlec1, Erlin1, Erlin2, Erln, Ermap, Ermard, Ermardl1, Ermardl2, Ermp1, Ern1, Ero1a, Ero1b, Erp27, Erp29, Erp44, Errfi1, Esam,
Esco1, Esco2, Esd, Esf1, Esp4, Esp8, Espl1, Espn, Espnl, Esr1, Esr2, Esrp1, Esrp2, Esrra, Esrrb, Esrrg, Ess2, Esyt1, Esyt2, Esyt3, Etaa1, Etf1, Etfa, Etfb, Etfbkmt,
Etfdh, Etfrf1, Ethe1, Etl4, Etnk1, Etnk2, Etnppl, Ets1, Ets2, Etv1, Etv3, Etv4, Etv5, Etv6, Eva1a, Eva1b, Eva1c, Evc, Evc2, Evi2a, Evi2b, Evi5, Evi5l, Evl, Evpl,
Evx1, Evx2, Ewsr1, Exd1, Exd2, Exo1, Exo5, Exoc1, Exoc2, Exoc3, Exoc3l, Exoc3l4, Exoc4, Exoc5, Exoc6b, Exoc7, Exoc8, Exog, Exosc1, Exosc10, Exosc2, Exosc3, Exosc4, Exosc5, Exosc7,
Exosc8, Exosc9, Exph5, Ext1, Ext2, Extl1, Extl2, Extl3, Eya1, Eya2, Eya3, Eya4, Ezh1, Ezh2, Ezr, F10, F11, F11r, F12, F13a1, F13b, F2, F2r, F2rl1, F2rl2,
F2rl3, F3, F5, F7, F8, F8a, F9, F930015N05Rik, Fa2h, Faah, Faap100, Faap20, Faap24, Fabp1, Fabp12, Fabp3, Fabp4, Fabp5, Fabp7, Fabp9, Fadd, Fads1, Fads2, Fads2b, Fads6,
Faf1, Faf2, Fah, Fahd1, Fahd2a, Faim, Faim2, Fam107a, Fam107b, Fam110a, Fam110b, Fam110c, Fam110d, Fam111a, Fam114a1, Fam114a2, Fam117a, Fam117b, Fam120a, Fam120b, Fam120c, Fam124a, Fam124b, Fam131a, Fam131b,
Fam131c, Fam133b, Fam135a, Fam135b, Fam13a, Fam13b, Fam13c, Fam149a, Fam149b, Fam151a, Fam151b, Fam161a, Fam161b, Fam162a, Fam163a, Fam163b, Fam167a, Fam167b, Fam168a, Fam168b, Fam169a, Fam169b, Fam171a1, Fam171a2, Fam171b,
Fam174a, Fam174b, Fam174c, Fam178b, Fam180a, Fam181a, Fam181b, Fam184a, Fam184b, Fam185a, Fam186a, Fam187b, Fam193a, Fam193b, Fam199x, Fam204a, Fam209, Fam20a, Fam20b, Fam20c, Fam216a, Fam217b, Fam219a, Fam219b, Fam220a,
Fam221a, Fam221b, Fam222a, Fam222b, Fam227a, Fam227b, Fam228b, Fam229a, Fam229b, Fam234a, Fam234b, Fam241a, Fam241b, Fam243, Fam24a, Fam32a, Fam3a, Fam3c, Fam43a, Fam43b, Fam47e, Fam50a, Fam50b, Fam53a, Fam53b,
Fam53c, Fam72a, Fam76a, Fam76b, Fam78a, Fam78b, Fam81a, Fam89a, Fam89b, Fam8a1, Fam90a1a, Fam90a1b, Fam91a1, Fam98a, Fam98b, Fam98c, Fan1, Fanca, Fancb, Fancc, Fancd2, Fancd2os, Fance, Fancf, Fancg,
Fanci, Fancl, Fancm, Fank1, Fap, Far1, Far2, Farp1, Farp2, Fars2, Farsa, Farsb, Fas, Fasl, Fasn, Fastk, Fastkd1, Fastkd2, Fastkd3, Fastkd5, Fat1, Fat2, Fat4, Fau, Faxc,
Faxdc2, Fbf1, Fbh1, Fbl, Fblim1, Fbll1, Fbln1, Fbln2, Fbln5, Fbln7, Fbn1, Fbn2, Fbp1, Fbp2, Fbrsl1, Fbxl12, Fbxl13, Fbxl14, Fbxl15, Fbxl16, Fbxl17, Fbxl18, Fbxl19, Fbxl2, Fbxl20,
Fbxl21, Fbxl3, Fbxl4, Fbxl5, Fbxl6, Fbxl7, Fbxl8, Fbxl9, Fbxo10, Fbxo11, Fbxo15, Fbxo16, Fbxo17, Fbxo2, Fbxo21, Fbxo22, Fbxo24, Fbxo25, Fbxo27, Fbxo28, Fbxo3, Fbxo30, Fbxo31, Fbxo32, Fbxo33,
Fbxo34, Fbxo36, Fbxo38, Fbxo39, Fbxo4, Fbxo40, Fbxo41, Fbxo42, Fbxo43, Fbxo44, Fbxo45, Fbxo46, Fbxo47, Fbxo48, Fbxo5, Fbxo6, Fbxo7, Fbxo8, Fbxo9, Fbxw10, Fbxw11, Fbxw15, Fbxw17, Fbxw2, Fbxw4,
Fbxw5, Fbxw7, Fbxw8, Fbxw9, Fcer1g, Fcer2a, Fcf1, Fcgbp, Fcgr1, Fcgr2b, Fcgr3, Fcgr4, Fcgrt, Fcho1, Fcho2, Fchsd1, Fchsd2, Fcmr, Fcna, Fcor, Fcrl1, Fcrl2, Fcrl5, Fcrla, Fcrlb,
Fcsk, Fdft1, Fdps, Fdx1, Fdx2, Fdxacb1, Fdxr, Fech, Fem1a, Fem1b, Fem1c, Fen1, Fer, Fer1l4, Fer1l5, Fer1l6, Fermt1, Fermt2, Fermt3, Ferry3, Fes, Fetub, Fev, Fez1, Fez2,
Fezf1, Fezf2, Ffar2, Ffar4, Fga, Fgb, Fgd1, Fgd2, Fgd3, Fgd4, Fgd5, Fgd6, Fgf1, Fgf10, Fgf11, Fgf12, Fgf13, Fgf14, Fgf15, Fgf16, Fgf18, Fgf2, Fgf20, Fgf21, Fgf22,
Fgf3, Fgf4, Fgf5, Fgf7, Fgf8, Fgf9, Fgfbp3, Fgfr1, Fgfr1op2, Fgfr2, Fgfr3, Fgfr4, Fgfrl1, Fgg, Fggy, Fgl1, Fgl2, Fgr, Fh1, Fhad1, Fhdc1, Fhip1a, Fhip1b, Fhip2a, Fhip2b,
Fhit, Fhl1, Fhl2, Fhl3, Fhl4, Fhl5, Fhod1, Fhod3, Fibcd1, Fibin, Fibp, Ficd, Fig4, Figla, Fign, Fignl1, Filip1, Filip1l, Fimp1, Fip1l1, Fis1, Fitm2, Fiz1, Fjx1, Fkbp10,
Fkbp11, Fkbp14, Fkbp15, Fkbp1a, Fkbp1b, Fkbp2, Fkbp3, Fkbp4, Fkbp5, Fkbp6, Fkbp7, Fkbp8, Fkbp9, Fkbpl, Fkrp, Fktn, Flacc1, Flad1, Flcn, Fli1, Flii, Flna, Flnb, Flnc, Flot1,
Flot2, Flrt1, Flrt2, Flrt3, Flt1, Flt3, Flt3l, Flt4, Flvcr1, Flvcr2, Flywch1, Flywch2, Fmc1, Fmn1, Fmn2, Fmnl1, Fmnl2, Fmnl3, Fmo1, Fmo2, Fmo3, Fmo4, Fmo5, Fmo9, Fmod,
Fmr1, Fmr1nb, Fn1, Fn3k, Fn3krp, Fnbp1, Fnbp1l, Fnbp4, Fndc1, Fndc10, Fndc11, Fndc3a, Fndc3b, Fndc3c1, Fndc4, Fndc5, Fndc7, Fndc8, Fndc9, Fnip1, Fnip2, Fnta, Fntb, Focad, Folh1,
Folr1, Folr2, Fos, Fosb, Fosl1, Fosl2, Foxa1, Foxa2, Foxa3, Foxb1, Foxb2, Foxc1, Foxc2, Foxd1, Foxd2, Foxe1, Foxe3, Foxf1, Foxf2, Foxg1, Foxh1, Foxi3, Foxj1, Foxj2, Foxj3,
Foxk1, Foxk2, Foxl1, Foxl2, Foxl3, Foxm1, Foxn2, Foxn3, Foxn4, Foxo1, Foxo3, Foxo4, Foxo6, Foxp1, Foxp2, Foxp4, Foxq1, Foxr1, Foxr2, Foxred1, Foxred2, Foxs1, Fpgs, Fpgt, Fpr1,
Fpr2, Fpr3, Fra10ac1, Fras1, Frat1, Frat2, Frem1, Frem2, Frem3, Frg1, Frg2f1, Frk, Frmd3, Frmd4a, Frmd4b, Frmd5, Frmd6, Frmd7, Frmd8, Frmpd1, Frmpd4, Frrs1, Frrs1l, Frs2, Frs3,
Fry, Fryl, Frzb, Fsbp, Fscn1, Fscn2, Fsd1, Fsd1l, Fsip1, Fsip2, Fst, Fstl1, Fstl3, Fstl4, Fstl5, Ftcd, Ftdc1, Ftdc2, Fth1, Ftl1, Fto, Ftsj1, Ftsj3, Fubp1, Fubp3,
Fuca1, Fuca2, Fundc1, Fundc2, Fuom, Furin, Fus, Fut1, Fut10, Fut4, Fut7, Fut8, Fut9, Fuz, Fv1, Fxn, Fxr1, Fxr2, Fxyd1, Fxyd3, Fxyd5, Fxyd6, Fxyd7, Fyb1, Fyb2,
Fyco1, Fyn, Fyttd1, Fzd1, Fzd10, Fzd2, Fzd3, Fzd4, Fzd5, Fzd6, Fzd7, Fzd8, Fzd9, Fzr1, G0s2, G2e3, G3bp1, G3bp2, G430095P16Rik, G530012D18Rik, G6pc1, G6pc3, G6pdx, Gaa, Gab1,
Gab2, Gab3, Gabarap, Gabarapl1, Gabarapl2, Gabbr1, Gabbr2, Gabpa, Gabpb1, Gabpb2, Gabra1, Gabra2, Gabra4, Gabra5, Gabra6, Gabrb1, Gabrb2, Gabrb3, Gabre, Gabrg1, Gabrg2, Gabrg3, Gabrq, Gabrr2, Gad1,
Gad2, Gadd45a, Gadd45b, Gadd45g, Gadl1, Gak, Gal, Gal3st1, Gal3st2, Gal3st3, Gal3st4, Galc, Gale, Galk1, Galk2, Galm, Galns, Galnt1, Galnt10, Galnt11, Galnt12, Galnt13, Galnt14, Galnt15, Galnt16,
Galnt17, Galnt18, Galnt2, Galnt3, Galnt4, Galnt5, Galnt6, Galnt7, Galnt9, Galntl5, Galntl6, Galp, Galr1, Galr2, Galr3, Galt, Gamt, Gan, Ganab, Ganc, Gap43, Gapdh, Gapdhrt, Gapdhs, Gapt,
Gapvd1, Gar1, Garem1, Garem2, Garin1a, Garin1b, Garin3, Garin4, Garin5a, Garnl3, Garre1, Gars1, Gart, Gas1, Gas2, Gas2l1, Gas2l2, Gas2l3, Gas6, Gas7, Gask1a, Gask1b, Gata1, Gata2, Gata3,
Gata3os, Gata3un, Gata4, Gata5, Gata6, Gatad1, Gatad2a, Gatad2b, Gatb, Gatc, Gatd1, Gatd3a, Gatm, Gba1, Gba2, Gbe1, Gbf1, Gbgt1, Gbp10, Gbp11, Gbp2, Gbp2b, Gbp4, Gbp5, Gbp6,
Gbp7, Gbp8, Gbp9, Gbx1, Gbx2, Gca, Gcat, Gcc1, Gcc2, Gcdh, Gcfc2, Gcgr, Gch1, Gchfr, Gck, Gckr, Gclc, Gclm, Gcm2, Gcn1, Gcnt1, Gcnt2, Gcnt4, Gcnt7, Gcsam,
Gcsh, Gda, Gdap1, Gdap1l1, Gdap2, Gde1, Gdf1, Gdf10, Gdf11, Gdf3, Gdf5, Gdf6, Gdf7, Gdf9, Gdi1, Gdi2, Gdnf, Gdpd1, Gdpd2, Gdpd3, Gdpd4, Gdpd5, Gdpgp1, Gem, Gemin2,
Gemin4, Gemin5, Gemin6, Gemin7, Gemin8, Gen1, Get1, Get3, Get4, Gfap, Gfer, Gfi1b, Gfm1, Gfm2, Gfod1, Gfod2, Gfpt1, Gfpt2, Gfra1, Gfra2, Gfra3, Gfra4, Gfus, Gga1, Gga2,
Gga3, Ggact, Ggct, Ggcx, Ggh, Ggn, Ggnbp1, Ggnbp2, Ggps1, Ggt1, Ggt5, Ggt6, Ggt7, Ggta1, Gh, Ghdc, Ghitm, Ghr, Ghrh, Ghsr, Gid4, Gid8, Gigyf1, Gigyf2, Gimap1,
Gimap3, Gimap4, Gimap5, Gimap6, Gimap7, Gimap8, Gimap9, Gimd1, Gin1, Ginm1, Gins1, Gins2, Gins3, Gins4, Gipc1, Gipc2, Gipc3, Git1, Git2, Gja1, Gja10, Gja3, Gja4, Gja5, Gjb1,
Gjb2, Gjb3, Gjb4, Gjb5, Gjb6, Gjc1, Gjc2, Gjd2, Gjd3, Gk, Gk5, Gkap1, Gla, Glb1, Glb1l, Glb1l2, Glcci1, Glce, Gldc, Gldn, Gle1, Glg1, Gli1, Gli2, Gli3,
Glipr1, Glipr1l1, Glipr2, Glis1, Glis2, Glis3, Glmn, Glmp, Glo1, Glod4, Glp1r, Glp2r, Glra1, Glra2, Glra3, Glrb, Glrp1, Glrx, Glrx2, Glrx3, Glrx5, Gls, Gls2, Glt1d1, Glt28d2,
Glt6d1, Glt6d2, Glt8d1, Glt8d2, Gltp, Gltpd2, Glud1, Glul, Glyat, Glyatl3, Glyctk, Glyr1, Gm10032, Gm10160, Gm10190, Gm10267, Gm10277, Gm10295, Gm10300, Gm10306, Gm10308, Gm10309, Gm10337, Gm10382, Gm10384,
Gm10392, Gm10406, Gm10447, Gm10521, Gm10549, Gm10563, Gm10604, Gm10642, Gm10643, Gm10644, Gm10645, Gm10684, Gm10699, Gm10715, Gm10717, Gm10718, Gm10719, Gm10720, Gm10721, Gm10722, Gm10750, Gm10754, Gm10762, Gm10775, Gm10778,
Gm10797, Gm10800, Gm10837, Gm10840, Gm10941, Gm10961, Gm10964, Gm10974, Gm10985, Gm11037, Gm11042, Gm11077, Gm11110, Gm11114, Gm11116, Gm11146, Gm11149, Gm11168, Gm11175, Gm1123, Gm11232, Gm11437, Gm11444, Gm11541, Gm11627,
Gm11733, Gm11992, Gm12185, Gm12258, Gm12353, Gm12830, Gm13090, Gm13271, Gm13275, Gm13278, Gm13283, Gm13287, Gm13889, Gm14137, Gm14305, Gm14322, Gm14325, Gm14326, Gm14393, Gm14401, Gm14403, Gm14410, Gm14418, Gm14443, Gm14496,
Gm14548, Gm14862, Gm15217, Gm15446, Gm15557, Gm16181, Gm16253, Gm16485, Gm16503, Gm17268, Gm17324, Gm17349, Gm17364, Gm17402, Gm17455, Gm17482, Gm17535, Gm17545, Gm17571, Gm17606, Gm17651, Gm17720, Gm19345, Gm19426, Gm19684,
Gm20390, Gm20403, Gm20422, Gm20431, Gm20441, Gm20449, Gm20458, Gm20479, Gm20481, Gm20489, Gm20503, Gm20509, Gm20517, Gm20518, Gm20521, Gm20532, Gm20537, Gm20547, Gm20604, Gm20661, Gm20662, Gm20695, Gm20696, Gm20708, Gm20715,
Gm20721, Gm20830, Gm21028, Gm21083, Gm21249, Gm21411, Gm21738, Gm2174, Gm21798, Gm21863, Gm21903, Gm21954, Gm21969, Gm21970, Gm21974, Gm21976, Gm21981, Gm21983, Gm21985, Gm21992, Gm2237, Gm2381, Gm26566, Gm26596, Gm266,
Gm26620, Gm26741, Gm26920, Gm26938, Gm26965, Gm27021, Gm27029, Gm28036, Gm28041, Gm28042, Gm28043, Gm28044, Gm28047, Gm28051, Gm28053, Gm28230, Gm28305, Gm28308, Gm28434, Gm28539, Gm28557, Gm28778, Gm28845, Gm29094, Gm29394,
Gm29427, Gm29609, Gm2a, Gm3086, Gm3164, Gm3248, Gm3336, Gm3411, Gm3453, Gm3468, Gm3604, Gm3625, Gm3667, Gm37240, Gm3727, Gm37389, Gm3739, Gm37988, Gm38303, Gm4131, Gm42420, Gm42543, Gm42674, Gm42688, Gm42715,
Gm42791, Gm42878, Gm42957, Gm43191, Gm43218, Gm43302, Gm43517, Gm43518, Gm43552, Gm43638, Gm43720, Gm43738, Gm44503, Gm4707, Gm4779, Gm4847, Gm4861, Gm4922, Gm49342, Gm49486, Gm4952, Gm49948, Gm5084, Gm5089, Gm5111,
Gm5113, Gm5134, Gm5141, Gm5148, Gm5150, Gm527, Gm5431, Gm5444, Gm5447, Gm5464, Gm5468, Gm5475, Gm5617, Gm5627, Gm5784, Gm6034, Gm6569, Gm6658, Gm6793, Gm6871, Gm6899, Gm7008, Gm7168, Gm7694, Gm7945,
Gm8108, Gm8113, Gm8138, Gm8206, Gm826, Gm8369, Gm8439, Gm867, Gm9, Gm973, Gm9758, Gm9776, Gm9821, Gm9837, Gm9903, Gm9918, Gm9922, Gm9925, Gm9936, Gm9945, Gm9949, Gm9955, Gm9958, Gm9961, Gm9978,
Gm9996, Gmcl1, Gmds, Gmeb1, Gmeb2, Gmfb, Gmfg, Gmip, Gml, Gml2, Gmnn, Gmppa, Gmppb, Gmpr, Gmpr2, Gmps, Gna11, Gna12, Gna13, Gna14, Gna15, Gnai1, Gnai2, Gnai3, Gnal,
Gnao1, Gnaq, Gnas, Gnat1, Gnat2, Gnat3, Gnaz, Gnb1, Gnb1l, Gnb2, Gnb3, Gnb4, Gne, Gng10, Gng11, Gng12, Gng13, Gng2, Gng3, Gng4, Gng5, Gng7, Gng8, Gngt1, Gngt2,
Gnl1, Gnl2, Gnl3, Gnl3l, Gnmt, Gnpat, Gnpda1, Gnpda2, Gnpnat1, Gnptab, Gnptg, Gnrh1, Gns, Golga1, Golga2, Golga3, Golga4, Golga5, Golga7, Golga7b, Golgb1, Golim4, Golm1, Golm2, Golph3,
Golph3l, Golt1a, Golt1b, Gon4l, Gon7, Gopc, Gorab, Gorasp1, Gorasp2, Gosr1, Gosr2, Got1, Got1l1, Got2, Gp1ba, Gp1bb, Gp5, Gp6, Gp9, Gpa33, Gpaa1, Gpalpp1, Gpam, Gpank1, Gpat2,
Gpat3, Gpat4, Gpatch1, Gpatch11, Gpatch2, Gpatch2l, Gpatch3, Gpatch4, Gpatch8, Gpbar1, Gpbp1, Gpbp1l1, Gpc1, Gpc2, Gpc3, Gpc4, Gpc5, Gpc6, Gpcpd1, Gpd1, Gpd1l, Gpd2, Gper1, Gpha2, Gphn,
Gphr, Gpi1, Gpkow, Gpld1, Gpm6b, Gpn1, Gpn2, Gpn3, Gpnmb, Gpr107, Gpr108, Gpr12, Gpr132, Gpr135, Gpr137, Gpr137b, Gpr137c, Gpr139, Gpr141, Gpr142, Gpr143, Gpr146, Gpr149, Gpr151, Gpr152,
Gpr153, Gpr155, Gpr156, Gpr157, Gpr158, Gpr15lg, Gpr160, Gpr162, Gpr171, Gpr173, Gpr174, Gpr176, Gpr18, Gpr180, Gpr183, Gpr19, Gpr20, Gpr21, Gpr25, Gpr26, Gpr27, Gpr3, Gpr31, Gpr34, Gpr35,
Gpr37, Gpr37l1, Gpr39, Gpr4, Gpr45, Gpr55, Gpr62, Gpr63, Gpr65, Gpr68, Gpr75, Gpr82, Gpr83, Gpr84, Gpr85, Gpr88, Gprasp1, Gprasp2, Gprasp3, Gprc5a, Gprc5b, Gprc5c, Gprin1, Gprin2, Gprin3,
Gps1, Gps2, Gpsm1, Gpsm2, Gpsm3, Gpt, Gpt2, Gpx1, Gpx3, Gpx4, Gpx7, Gpx8, Gramd1a, Gramd1b, Gramd1c, Gramd2a, Gramd2b, Gramd4, Grap, Grap2, Grb10, Grb14, Grb2, Grb7, Grcc10,
Greb1, Greb1l, Grem1, Grem2, Grep1, Grhl1, Grhl2, Grhl3, Grhpr, Gria1, Gria2, Gria3, Gria4, Grid1, Grid2, Grid2ip, Grifin, Grik2, Grik3, Grik4, Grik5, Grin1, Grin2a, Grin2b, Grin2c,
Grin2d, Grin3a, Grin3b, Grina, Grip1, Grip2, Gripap1, Grk2, Grk3, Grk4, Grk5, Grk6, Grm1, Grm2, Grm3, Grm4, Grm6, Grm7, Grm8, Grn, Grp, Grpel1, Grpel2, Grpr, Grsf1,
Grtp1, Grwd1, Grxcr1, Gsap, Gsc, Gsc2, Gscdt, Gsdma, Gsdma2, Gsdmc, Gsdmd, Gsdme, Gse1, Gsg1, Gsg1l, Gsk3a, Gsk3b, Gskip, Gsn, Gspt1, Gspt2, Gsr, Gss, Gsta2, Gsta3,
Gsta4, Gstcd, Gstk1, Gstm1, Gstm2, Gstm3, Gstm4, Gstm5, Gstm6, Gstm7, Gsto1, Gsto2, Gstp1, Gstp2, Gstp3, Gstt1, Gstt2, Gstt3, Gstz1, Gsx1, Gsx2, Gtf2a1, Gtf2a1l, Gtf2a2, Gtf2b,
Gtf2e1, Gtf2e2, Gtf2f1, Gtf2f2, Gtf2h1, Gtf2h2, Gtf2h3, Gtf2h4, Gtf2h5, Gtf2i, Gtf2ird1, Gtf2ird2, Gtf3a, Gtf3c1, Gtf3c2, Gtf3c3, Gtf3c4, Gtf3c5, Gtf3c6, Gtpbp1, Gtpbp10, Gtpbp2, Gtpbp3, Gtpbp4, Gtpbp6,
Gtpbp8, Gtse1, Gtsf1, Gtsf1l, Guca2a, Guca2b, Gucd1, Gucy1a1, Gucy1a2, Gucy1b2, Guf1, Guk1, Gulo, Gulp1, Gusb, Gvin1, Gxylt1, Gxylt2, Gyg1, Gypa, Gypc, Gys1, Gys2, Gzf1, Gzmm,
H13, H1f0, H1f1, H1f10, H1f2, H1f3, H1f4, H1f5, H1f7, H1f8, H1f9, H2-Aa, H2-Ab1, H2-D1, H2-DMa, H2-DMb1, H2-DMb2, H2-Eb1, H2-Eb2, H2-K1, H2-M10.5, H2-M2, H2-M3, H2-M5, H2-Oa,
H2-Ob, H2-Q1, H2-Q10, H2-Q2, H2-Q4, H2-Q6, H2-Q7, H2-T10, H2-T13, H2-T22, H2-T23, H2-T24, H2-T3, H2-T5, H2ac1, H2ac10, H2ac11, H2ac12, H2ac13, H2ac15, H2ac18, H2ac20, H2ac21, H2ac22, H2ac23,
H2ac25, H2ac4, H2ac6, H2ac7, H2ac8, H2aj, H2ap, H2ax, H2az1, H2az2, H2bc1, H2bc12, H2bc14, H2bc18, H2bc21, H2bc22, H2bc27, H2bc3, H2bc4, H2bc7, H2bc9, H2bl1, H3-3a, H3c1, H3c2,
H4c1, H60b, H6pd, Haao, Habp2, Habp4, Hacd1, Hacd2, Hacd3, Hacd4, Hace1, Hacl1, Hacl2, Hadh, Hadha, Hadhb, Hagh, Haghl, Hal, Hamp, Hand2, Hao1, Hap1, Hapln1, Hapln2,
Hapln3, Hapln4, Harbi1, Hars1, Hars2, Has1, Has2, Has3, Haspin, Hat1, Haus1, Haus2, Haus3, Haus4, Haus5, Haus6, Haus7, Haus8, Havcr1, Havcr2, Hax1, Hbb-bs, Hbegf, Hbp1, Hbq1a,
Hbq1b, Hbs1l, Hc, Hcar1, Hcar2, Hccs, Hcfc1, Hcfc1r1, Hcfc2, Hck, Hcls1, Hcn1, Hcn3, Hcn4, Hcrtr1, Hcrtr2, Hcst, Hdac1, Hdac10, Hdac11, Hdac4, Hdac5, Hdac6, Hdac7, Hdac8,
Hdac9, Hdc, Hddc2, Hddc3, Hdgf, Hdgfl1, Hdgfl2, Hdgfl3, Hdhd2, Hdhd3, Hdhd5, Hdlbp, Heatr1, Heatr3, Heatr5a, Heatr5b, Heatr6, Heatr9, Hebp1, Hebp2, Heca, Hectd1, Hectd2, Hectd3, Hectd4,
Hecw1, Hecw2, Heg1, Helb, Hells, Helq, Helt, Helz, Helz2, Hemgn, Hemk1, Hemk2, Henmt1, Hepacam2, Herc1, Herc2, Herc3, Herc4, Herc6, Herpud1, Herpud2, Hes1, Hes2, Hes5, Hes6,
Hes7, Hesx1, Hexa, Hexd, Hexim1, Hexim2, Hey2, Heyl, Hfe, Hfm1, Hgd, Hgf, Hgfac, Hgh1, Hgs, Hgsnat, Hhat, Hhatl, Hhex, Hhip, Hhla1, Hibadh, Hibch, Hic1, Hic2,
Hid1, Hif1a, Hif1an, Hif3a, Higd1a, Higd2a, Hikeshi, Hilpda, Hinfp, Hint1, Hint2, Hint3, Hip1, Hip1r, Hipk1, Hipk2, Hipk3, Hipk4, Hira, Hirip3, Hist1h2ap, Hivep1, Hivep2, Hivep3, Hjurp,
Hjv, Hk1, Hk2, Hk3, Hkdc1, Hlcs, Hlf, Hltf, Hlx, Hmbox1, Hmbs, Hmces, Hmcn1, Hmcn2, Hmg20a, Hmg20b, Hmga1, Hmga2, Hmgb1, Hmgb2, Hmgb3, Hmgcl, Hmgcll1, Hmgcr, Hmgcs1,
Hmgcs2, Hmgn1, Hmgn2, Hmgn3, Hmgn5, Hmgxb3, Hmgxb4, Hmmr, Hmox1, Hmox2, Hmx1, Hmx2, Hmx3, Hnf1a, Hnf1b, Hnf4a, Hnmt, Hnrnpa0, Hnrnpa1, Hnrnpa2b1, Hnrnpa3, Hnrnpab, Hnrnpc, Hnrnpd, Hnrnpdl,
Hnrnpf, Hnrnph1, Hnrnph2, Hnrnph3, Hnrnpk, Hnrnpl, Hnrnpll, Hnrnpm, Hnrnpr, Hnrnpu, Hnrnpul1, Hnrnpul2, Hoatz, Hoga1, Homer1, Homer2, Homer3, Homez, Hook1, Hook2, Hook3, Hopx, Hormad1, Hormad2, Hoxa1,
Hoxa10, Hoxa11, Hoxa2, Hoxa3, Hoxa4, Hoxa5, Hoxa6, Hoxa7, Hoxa9, Hoxb1, Hoxb13, Hoxb2, Hoxb3, Hoxb4, Hoxb5, Hoxb6, Hoxb7, Hoxb8, Hoxb9, Hoxc10, Hoxc12, Hoxc13, Hoxc4, Hoxc5, Hoxc6,
Hoxc8, Hoxc9, Hoxd1, Hoxd10, Hoxd12, Hoxd13, Hoxd3, Hoxd4, Hoxd8, Hoxd9, Hp, Hp1bp3, Hpca, Hpcal1, Hpcal4, Hpd, Hpdl, Hpf1, Hpgd, Hpgds, Hpn, Hprt1, Hps1, Hps3, Hps4,
Hps5, Hps6, Hpse, Hpx, Hr, Hras, Hrg, Hrh1, Hrh2, Hrh3, Hrh4, Hrk, Hrob, Hs1bp3, Hs2st1, Hs3st1, Hs3st2, Hs3st3a1, Hs3st3b1, Hs3st4, Hs3st5, Hs3st6, Hs6st1, Hs6st2, Hs6st3,
Hsbp1, Hsbp1l1, Hscb, Hsd11b1, Hsd11b2, Hsd17b10, Hsd17b11, Hsd17b12, Hsd17b13, Hsd17b14, Hsd17b2, Hsd17b4, Hsd17b7, Hsd17b8, Hsd3b1, Hsd3b2, Hsd3b7, Hsdl1, Hsdl2, Hsf1, Hsf2, Hsf2bp, Hsf3, Hsf4, Hsf5,
Hsfy2, Hsh2d, Hsp90aa1, Hsp90ab1, Hsp90b1, Hspa12a, Hspa12b, Hspa13, Hspa14, Hspa1a, Hspa1b, Hspa1l, Hspa2, Hspa4, Hspa4l, Hspa5, Hspa8, Hspa9, Hspb1, Hspb2, Hspb3, Hspb6, Hspb7, Hspb8, Hspb9,
Hspbap1, Hspbp1, Hspd1, Hspe1, Hspg2, Hsph1, Htatip2, Htatsf1, Htr1a, Htr1b, Htr1d, Htr1f, Htr2a, Htr2b, Htr2c, Htr4, Htr5a, Htr5b, Htr6, Htr7, Htra1, Htra2, Htra3, Htra4, Hunk,
Hus1, Hus1b, Huwe1, Hvcn1, Hyal1, Hyal2, Hyal3, Hycc1, Hycc2, Hydin, Hyi, Hykk, Hyls1, Hyou1, Hypk, Iah1, Iars1, Iba57, Ibtk, Ica1, Ica1l, Icam1, Icam2, Icam5, Ice1
